PMC8317529-jcav12p5181s1.xlsx-工作表6-319 Common Elements In ChIP-Seq And Over Down Sh Up
Homo sapiens, Enrichr library Rummagene signatures

Study: PMC8317529
Set type: gene sets mined from supplementary tables of open-access papers
Resource: https://rummagene.com/

Labelled up (310):
RHOBTB3, NEK7, ZNF471, JPH1, BACH2, ZXDA, BEND6, SP4, NAB1, PTGER4, VANGL2, PKN2, DSE, GRIP1, MOCOS, ZBTB38, INAVA, PDCD4, SORBS1, KALRN, LNX2, ARID2, CYP26B1, EPAS1, LZTS1,
CBL, ZNF608, B3GNT2, IFNLR1, SCIN, ANKRD17, EDEM3, ETV3, AKAP11, ANK2, PRDM16, LRRC40, YPEL1, SLC7A1, PHF2, GOLIM4, WDTC1, DDIT4, MAT1A, AK7, OTUD1, CHST15, RASSF2, LRRC8B, KLF9,
MAP7, PTPRG, LRATD2, B3GAT1, AP1AR, BOD1L1, BTAF1, EPG5, RAB43, PLEKHH2, RAP2C, DUSP6, CD82, FNIP2, PEAK1, INTU, FAM168A, SLC1A4, GOLM2, FRMD6, SNX18, SYNE2, TSPAN18, RALGAPA2, EPHB1,
ZC3HAV1L, ITGA6, TRERF1, CECR2, ZXDB, MAP4K3, ATP6V1A, CHM, MEX3B, LIFR, ARHGAP35, FRAS1, MYO18A, PJA2, MYO1B, AFAP1L2, MTPN, SMIM14, UTRN, SNX16, MAML3, COL3A1, SOX4, GRHL1, PRKAR2B,
SLC6A17, ATOSA, GPR19, MTSS1, FAT1, SLIT2, ASAP1, S1PR1, GPRIN3, SAMD4A, CREB3L2, PKD2, REV3L, HP1BP3, CUX2, NF1, TNKS, SYNPO, FAM171B, HECA, AKAP12, DNAJC6, SFMBT2, SLC7A11, SPRED1,
BMAL1, PDGFC, ASXL2, DMXL2, RHOU, FNBP1L, SMAD1, HIPK3, FBN1, KITLG, CHML, HBP1, WWTR1, SORL1, IGFBP7, IGF2BP3, DOCK4, NOS1AP, WNT5A, EEIG2, PPP1R12A, LMTK2, ADAM10, HIPK2, SECISBP2L,
CACHD1, INTS2, HMGCR, ABAT, IGFBPL1, ALPL, TMEM106B, PPP1R16B, TGIF2LY, NCOR1, CXADR, PTPRU, ADRB1, FOXO3, BBS10, WDFY3, AASDHPPT, SGMS1, HERC1, LAMB1, JARID2, CTTNBP2NL, TMEM150C, LTBP2, RNF144A,
TGFBR3, CCDC15, CLGN, ITGB8, RCAN3, MARF1, ALS2CL, TBC1D4, SEC23A, HEG1, ASAP2, ARHGAP21, ACER2, DAAM2, ZNF281, ZSCAN18, LRP12, CRACD, PTCH1, SNX10, UNC5A, DPYD, NCOA2, ARID5B, TRIM32,
SLC38A1, SGPP1, CDC14A, ENPP5, KIRREL1, ITPR1, OTOL1, ROCK1, ZFYVE26, SLC39A10, PLEKHM3, RREB1, MYH10, TPPP, TGIF2LX, GLRB, SEMA3D, ELOVL7, MAPK4, WASHC4, VCL, ZNF697, ARHGEF17, RORB, NBEA,
ZNF827, NFATC1, WASF3, ZNF367, SLC43A1, TASOR2, FBXL17, SOX5, DAPK1, ZFP36L1, MYO5A, GNA13, PLEKHA1, RPS6KA2, MYRIP, SPRY1, BMP4, PCMTD2, JDP2, BSN, FRY, PPM1L, LPIN1, ZNF23, AFF1,
KREMEN1, RBL2, MYLK, ETV1, ERCC4, BLTP3A, TMEM209, MPP7, VASH2, SCAF8, WDR44, KIF5B, SDK2, USP1, B3GALNT2, JAKMIP1, PANX2, CRIM1, ASPH, SCD, RTL6, CHD6, IRS1, HIVEP2, GSDME,
SHISAL1, ROBO1, CCNG1, TSPYL4, CHRM4, KMT2C, SATB2, PELI2, SREBF2, KIDINS220, E2F7, CD2AP, PRMT6, MMD, TMX3, KBTBD7, CTNNA2, NNT, PER3, TANC1, POGLUT3, PHACTR2, TET3, ZNRF2, ZSWIM6,
THSD4, CLCN4, FGFR2, TFCP2L1, UBQLN2, PACSIN1, AKAP6, AFF4, MED13L, KMT2E
